Disease: syndromic X-linked intellectual developmental disorder 37
Species: Rattus norvegicus
Database: Rat Genome Database disease ontology annotations
Description: A developmental disorder showing phenotypic variability and variable severity, caused by hemizygous or heterozygous mutation in the ZFX gene on chromosome Xp22.
Identifier: DOID:9008780
Synonyms: INTELLECTUAL DEVELOPMENTAL DISORDER, X-LINKED, SYNDROMIC 37; Intellectual developmental disorder, X-linked syndromic 37; MRXS37
Parent terms: is a syndromic X-linked intellectual disability
Evidence codes: ISO sequence orthology

Genes annotated directly (1):
- Zfx (zinc finger protein X-linked): ISO from OMIM; ISO from ClinVar PMID:25741868
